Paenibacillus polymyxa SC2: curated Gene Ontology annotations
Source: UniProt-GOA
Evidence codes: EXP inferred from experiment

pectate lyase activity (molecular function, GO:0030570)
- pel9A (Pectate lyase L): enables, EXP PMID:31234557

extracellular region (cellular component, GO:0005576)
- pel9A: located in, EXP PMID:30373112
